maintenance of ciliary planar beating movement pattern
Xenopus laevis, Gene Ontology annotations

Any process involved in maintaining the planar beating pattern of ciliary movement pattern. Connection between the outer doublets and the central pair via the radial spokes constrains ciliary movement to the planar beating pattern. Cilia that lack this connection, such as those in the embryonic node or Kupfer's vesicle, display radial movement.

Identifier: GO:0120221
Parent terms: is a regulation of cilium movement
Aspect: biological process
Evidence codes: IDA direct assay; IMP mutant phenotype

Genes annotated directly (1):
- anks1a.L (ankyrin repeat and sterile alpha motif domain containing 1A L homeolog): acts upstream of or within, IMP PMID:3504787; IDA PMID:33504787
